# negative regulation of Rac protein signal transduction

Organism: Sus scrofa
Source: Gene Ontology annotations
Aspect: biological process
Evidence codes: IBA biological aspect of ancestor; IEA electronic annotation

Any process that stops, prevents, or reduces the frequency, rate or extent of Rac protein signal transduction.

Genes annotated directly (2):
- ARHGAP44 (Rho GTPase activating protein 44): involved in, IBA; IEA
- ARHGAP24 (Rho GTPase activating protein 24): involved in, IBA

Identifier: GO:0035021
Synonyms: down regulation of Rac protein signal transduction; down-regulation of Rac protein signal transduction; downregulation of Rac protein signal transduction
Parent terms: is a regulation of Rac protein signal transduction; is a negative regulation of small GTPase mediated signal transduction
Regulates: negatively regulates Rac protein signal transduction
